microRNA set: Ccny
Species: Mus musculus
Database: miEAA, miRTarBase mature

microRNAs (1):
- mmu-miR-340-5p
